DCAF10
Homo sapiens, Enrichr library BioPlex 2017

Set type: proteins that physically interact with the named protein or belong to its complex
Resource: http://bioplex.hms.harvard.edu/

Genes (22):
ACTR8 CCT2 CCT3 CCT4 CCT6B CCT7 CIRSR DIRAS3 EIF3I GNAZ HDAC7 MTUS2 NECAB2 NKIRAS2 PPP2R2C PRIM1 PRIM2 RGS20 SNX11 STK16 TCP1 TRUB2
